Lung-cd4-positive, Alpha-Beta T Cell
Homo sapiens, Enrichr library Tabula Sapiens

Set type: marker genes of a cell type
Resource: https://tabula-sapiens-portal.ds.czbiohub.org/

Genes (100):
- ACTG1 (actin gamma 1)
- B2M (beta-2-microglobulin)
- BTG1 (BTG anti-proliferation factor 1)
- EEF1A1 (eukaryotic translation elongation factor 1 alpha 1)
- EEF1B2 (eukaryotic translation elongation factor 1 beta 2)
- EIF1 (eukaryotic translation initiation factor 1)
- FAU (FAU ubiquitin like and ribosomal protein S30 fusion)
- FTH1 (ferritin heavy chain 1)
- FTL (ferritin light chain)
- H3-3B (H3.3 histone B)
- HBB (hemoglobin subunit beta)
- HLA-A (major histocompatibility complex, class I, A)
- HLA-B (major histocompatibility complex, class I, B)
- IL32 (interleukin 32)
- IL7R (interleukin 7 receptor)
- MT-ATP6 (mitochondrially encoded ATP synthase 6)
- MT-CO1 (mitochondrially encoded cytochrome c oxidase I)
- MT-CO2 (mitochondrially encoded cytochrome c oxidase II)
- MT-CO3 (mitochondrially encoded cytochrome c oxidase III)
- MT-CYB (mitochondrially encoded cytochrome b)
- MT-ND1 (mitochondrially encoded NADH dehydrogenase 1)
- MT-ND2 (mitochondrially encoded NADH dehydrogenase 2)
- MT-ND3 (mitochondrially encoded NADH dehydrogenase 3)
- MT-ND4 (mitochondrially encoded NADH dehydrogenase 4)
- MT-ND5 (mitochondrially encoded NADH dehydrogenase 5)
- MYL12A (myosin light chain 12A)
- NACA (nascent polypeptide associated complex subunit alpha)
- PTMA (prothymosin alpha)
- RACK1 (receptor for activated C kinase 1)
- RPL10A (ribosomal protein L10a)
- RPL11 (ribosomal protein L11)
- RPL12 (ribosomal protein L12)
- RPL13A (ribosomal protein L13a)
- RPL14 (ribosomal protein L14)
- RPL15 (ribosomal protein L15)
- RPL18 (ribosomal protein L18)
- RPL18A (ribosomal protein L18a)
- RPL19 (ribosomal protein L19)
- RPL21 (ribosomal protein L21)
- RPL23A (ribosomal protein L23a)
- RPL26 (ribosomal protein L26)
- RPL27A (ribosomal protein L27a)
- RPL28 (ribosomal protein L28)
- RPL29 (ribosomal protein L29)
- RPL3 (ribosomal protein L3)
- RPL30 (ribosomal protein L30)
- RPL32 (ribosomal protein L32)
- RPL34 (ribosomal protein L34)
- RPL35 (ribosomal protein L35)
- RPL35A (ribosomal protein L35a)
- RPL36 (ribosomal protein L36)
- RPL37 (ribosomal protein L37)
- RPL37A (ribosomal protein L37a)
- RPL38 (ribosomal protein L38)
- RPL39 (ribosomal protein L39)
- RPL41 (ribosomal protein L41)
- RPL5 (ribosomal protein L5)
- RPL6 (ribosomal protein L6)
- RPL7A (ribosomal protein L7a)
- RPL8 (ribosomal protein L8)
- RPL9 (ribosomal protein L9)
- RPLP0 (ribosomal protein lateral stalk subunit P0)
- RPLP1 (ribosomal protein lateral stalk subunit P1)
- RPLP2 (ribosomal protein lateral stalk subunit P2)
- RPS11 (ribosomal protein S11)
- RPS13 (ribosomal protein S13)
- RPS14 (ribosomal protein S14)
- RPS15 (ribosomal protein S15)
- RPS15A (ribosomal protein S15a)
- RPS16 (ribosomal protein S16)
- RPS18 (ribosomal protein S18)
- RPS19 (ribosomal protein S19)
- RPS2 (ribosomal protein S2)
- RPS20 (ribosomal protein S20)
- RPS21 (ribosomal protein S21)
- RPS23 (ribosomal protein S23)
- RPS24 (ribosomal protein S24)
- RPS25 (ribosomal protein S25)
- RPS26 (ribosomal protein S26)
- RPS27 (ribosomal protein S27)
- RPS27A (ribosomal protein S27a)
- RPS28 (ribosomal protein S28)
- RPS29 (ribosomal protein S29)
- RPS3 (ribosomal protein S3)
- RPS3A (ribosomal protein S3A)
- RPS4X (ribosomal protein S4 X-linked)
- RPS5 (ribosomal protein S5)
- RPS6 (ribosomal protein S6)
- RPS7 (ribosomal protein S7)
- RPS8 (ribosomal protein S8)
- RPS9 (ribosomal protein S9)
- RPSA (ribosomal protein SA)
- S100A4 (S100 calcium binding protein A4)
- SRGN (serglycin)
- TMSB10 (thymosin beta 10)
- TMSB4X (thymosin beta 4 X-linked)
- TPT1 (tumor protein, translationally-controlled 1)
- TXNIP (thioredoxin interacting protein)
- UBA52 (ubiquitin A-52 residue ribosomal protein fusion product 1)
- ZFP36L2 (ZFP36 like 2 zinc finger CCCH-type)
